# Lymphoma_Piccaluga07_185genes

Organism: Homo sapiens
Source: GeneSigDB
Tissue: Lymphoma
Study organism: Human
Platform: affy_U133Plus2
Source paper: PMID 17304354, Table2s1

Table 2s. Genes differentially expressed in HLA-DR+ vs. HLA-DR- non-neoplastic T-lymphocytes

Genes (134):
ITGA6, CST3, MAL, CTSB, CD36, PTX3, TGFBI, JCHAIN, GPRASP1, NELL2, CSF2RA, CDCA7, COTL1, INHBA, DDX21, SYK, TRABD2A, HLA-DRA, TUBB6, LILRB2, PCLAF, BCAT1, MS4A7, MIR147B, HLA-DPA1,
CLIC2, GPR157, HNMT, ACVR1C, AIF1, PLA1A, LY86, IRS2, IL13RA1, KYNU, CFP, BANK1, NUSAP1, AC110814.1, SULF2, NAPSB, HBA1, NPTX2, GNB4, SERPINB2, IFI30, HLA-DMA, FCER1G, RNF144B, RBM47,
TOP2A, MYBL2, CSF2RB, SIRPA, VEGFA, IL1A, SLC7A11, PCSK5, LMO2, SLC15A3, FCN1, CD74, TACSTD2, ZC3H12C, CLEC4A, CSTA, HEG1, PSAP, FABP5P11, GRN, CXCL2, CYRIA, IL7R, ALDH2, LYZ,
FHL2, GPX1P1, APOBEC3B, HLA-DRB5, TFPI, SERPINF1, PPIF, HBB, TCF4, MARCKS, CXCL8, HLA-DRB1, TXN, SORL1, PALM2AKAP2, IL1RN, DTL, IL1B, CXCL3, THBD, ENTPD1, PEA15, LGMN, RNF157, AK5,
RIN2, LST1, EREG, PTGS2, BASP1, HLA-DPB1, CPVL, TRIB1, CD86, TSPAN13, MS4A6A, RAB31, EPB41L3, ST8SIA1, FAM153A, KLF4, DDAH2, AC096579.7, ADAM28, TJP2, MPEG1, LGALS3, YES1, MYOF, PLXNB2,
HLA-DMB, HLA-DQA2, LILRA6, HLA-DRB4, IL6, KRT5, RNASE6, RP11-43F13.1, APBA2
